Organism: Homo sapiens
Source: Harmonizome dataset WikiPathways Pathways 2024
Set type: pathway
Association: protein-pathway associations from curated pathways
Measurement: association by literature curation

Genes (56):
AKT1 JAK1 JAK2 SHC1 PIAS3 MAPK1 NFKB1 IRS1 TYK2 JAK3 RPS6 HIF1A VEGFA PRKCD PTK2B STAT1 GRB2 MAPK9 RICTOR MAP2K2 OSMR MAP2K1 STAT3 RAF1 CASP3
MAPK3 RELA CEBPB CDKN1B SOCS3 STAT5B SOS1 SRC JUNB MAPK14 IL6ST CDK2 MTOR PXN FOS LIFR PIK3R1 PRKCE MAPK8 PRKCB PTPN11 PRKCH KRAS JUND CASP7
PRKCA NFKBIA EGR1 OSM CREB1 HRAS

Set: Oncostatin M signaling
Link: https://www.wikipathways.org/pathways/WP2374.html
